Gene list: MP_DECREASED_LY6C_POSITIVE_MATURE_NK_CELL_NUMBER
Species: Mus musculus
Database: MSigDB 2026.2.Mm, Mammalian Phenotype Ontology
Description: reduction in the number of mature NK cells expressing the memory marker Ly6C
Exact source: MP:0013675

Members (10):
Arpc1b Bach2 Cog6 Cstb Dph6 Gmds Prkab1 Rwdd1 Sik3 Tent5a
